# type Ib terminal bouton

Organism: Drosophila melanogaster
Source: Gene Ontology annotations
Aspect: cellular component
Evidence codes: IDA direct assay

Terminal inflated portion of the axon of a glutamatergic neuron, containing the specialized apparatus necessary for the tonic release neurotransmitters that will induce the contraction of muscle. Type Ib terminal boutons are larger than type Is terminal boutons.

Genes annotated directly (9):
- Abp1 (Actin binding protein 1): located in, IDA PMID:24841972
- Alk (Anaplastic lymphoma kinase): located in, IDA PMID:22949158
- Csp (Cysteine string protein): located in, IDA PMID:22949158
- DCTN1-p150 (Dynactin 1, p150 subunit): located in, IDA PMID:22542187
- dlg1 (discs large 1): is active in, IDA PMID:15541314
- Fak (Focal adhesion kinase): located in, IDA PMID:18925939
- jeb (jelly belly): located in, IDA PMID:22949158
- pum (pumilio): is active in, IDA PMID:15541314
- ric8a (ric8a): located in, IDA PMID:25074811

Identifier: GO:0061176
Synonyms: type Ib terminal button
Parent terms: is a type I terminal bouton
